Organism: Homo sapiens
Source: Rat Genome Database disease ontology annotations
Evidence codes: IAGP association of genotype and phenotype; ISS sequence or structural similarity

Genes annotated directly (2):
- TGDS (TDP-glucose 4,6-dehydratase): IAGP from ClinVar; IAGP from OMIM; IAGP from ClinVar PMID:25480037; 3 more
- KYNU (kynureninase): IAGP from ClinVar PMID:25741868

Disease: Catel Manzke syndrome
A bone disease that is characterized by the Pierre Robin anomaly, which comprises cleft palate, glossoptosis, and micrognathia, and a unique form of bilateral hyperphalangy in which there is an accessory bone inserted between the second metacarpal and its corresponding proximal phalanx, resulting in radial deviation of the index finger and that has material basis in homozygous or compound heterozygous mutation in the TGDS gene on chromosome 13q32.
Identifier: DOID:0081122
Synonyms: CATMANS; hyperphalangy-clinodactyly of index finger with Pierre Robin syndrome; Index Finger Anomaly With Pierre Robin Syndrome; MICROGNATHIA DIGITAL SYNDROME; Palatodigital syndrome, Catel-Manzke type; Pierre Robin syndrome with hyperphalangy and clinodactyly
Parent terms: is a bone disease; is a Weissenbacher-Zweymuller syndrome; is a Congenital Hand Deformities
